Organism: Mus musculus
Source: TFLink, small- and large-scale evidence (part 1 of 2)

Targets (5282):
1110004F10Rik, 1700001J03Rik, 1700001O22Rik, 1700003F12Rik, 1700020A23Rik, 1700028K03Rik, 1700056E22Rik, 1700109H08Rik, 1810024B03Rik, 1810049J17Rik, 1810062G17Rik, 2010109A12Rik, 2010315B03Rik, 2210418O10Rik, 2310009B15Rik, 2310057M21Rik, 2310061I04Rik, 2410002F23Rik, 2610021A01Rik, 2700049A03Rik, 2810408A11Rik, 3110070M22Rik, 3110082J24Rik, 4921513I03Rik, 4930507D05Rik,
4930519P11Rik, 4930544D05Rik, 4933409G03Rik, 4933424G06Rik, 4933427D14Rik, 4933430I17Rik, 5730596B20Rik, 7530416G11Rik, 9130213A22Rik, 9130230L23Rik, 9230106D20Rik, 9230112D13Rik, 9430015G10Rik, 9430097D07Rik, 9830107B12Rik, A130051J06Rik, A130057D12Rik, A3galt2, A530084C06Rik, A930002H24Rik, A930033H14Rik, Aak1, Aamdc, Aars1, Aarsd1,
Aatf, Abat, Abca12, Abca16, Abca2, Abca8b, Abcb1b, Abcb6, Abcb8, Abcc10, Abcc12, Abcc5, Abcc6, Abcd4, Abcg2, Abcg5, Abcg8, Abhd11, Abhd15, Abhd5, Abi2, Abitram, Abl1, Abr, Abraxas2,
Abtb1, Acaa1a, Acaca, Acad9, Acap3, Acbd4, Accs, Ace, Acot11, Acot13, Acot2, Acot8, Acot9, Acox1, Acp2, Acp6, Acp7, Acsf3, Acsl3, Acsl6, Acsm3, Acss1, Acss2, Actb, Actg1,
Actl6a, Actl9, Actr1b, Actr3, Actr3b, Actr6, Acvr2b, Acy1, Adam10, Adam15, Adam17, Adam19, Adam22, Adam23, Adamts10, Adamts15, Adamts17, Adamts6, Adamts8, Adamtsl2, Adamtsl4, Adamtsl5, Adap1, Adar, Adat1,
Adck1, Adck2, Adcy1, Adcy3, Adcy7, Adcy9, Adcyap1r1, Add1, Add3, Adgra3, Adgrb1, Adgrb3, Adgre5, Adgrg5, Adgrg6, Adgrl1, Adgrl2, Adgrl3, Adh6b, Adk, Adnp, Adora2b, Adprs, Adra1a, Adsl,
Adtrp, Aebp2, Afap1l2, Afdn, Aff1, Aff4, Afg2a, Afg3l1, Afmid, Aga, Agap1, Agap2, Agfg1, Agfg2, Agl, Ago3, Agpat1, Agpat2, Agpat3, Agpat4, Agpat5, Agtpbp1, Agtrap, Ahctf1, Ahcyl2,
Ahdc1, Ahi1, AI182371, Aida, Aif1, Aimp1, Airim, Ak6, Ak7, Akap13, Akap9, Akirin2, Akr1b1, Akr7a5, Akt1, Akt2, Akt3, Alcam, Aldh18a1, Aldh1a3, Aldh1b1, Aldh1l2, Aldh3a1, Aldh7a1, Aldh9a1,
Alg11, Alg13, Alg2, Alg3, Alg5, Alg9, Alkbh3, Alox12e, Alox15, Alyref, Ambra1, Amdhd2, Amfr, Amotl2, Amt, Amz2, Anapc10, Anapc11, Anapc13, Anapc2, Anapc4, Anapc5, Angel1, Angpt1, Ank,
Ank1, Ank3, Ankef1, Ankfy1, Ankib1, Ankle2, Ankmy2, Ankra2, Ankrd13a, Ankrd13c, Ankrd16, Ankrd17, Ankrd2, Ankrd23, Ankrd24, Ankrd28, Ankrd33b, Ankrd34c, Ankrd40, Ankrd54, Anks1b, Ano1, Ano2, Anp32a, Antkmt,
Antxr2, Antxrl, Anxa2, Anxa5, Aox3, Ap1ar, Ap1g1, Ap1g2, Ap1s1, Ap2a1, Ap2b1, Ap3b2, Ap3m1, Ap3s2, Ap4b1, Ap4e1, Ap4m1, Ap5m1, Ap5s1, Apaf1, Apba1, Apbb1, Apbb2, Apc, Apex2,
Api5, Apip, Aplp2, Apoe, Apoh, Apol7a, Aqp9, Arap2, Arf4, Arfgap1, Arfgef2, Arfip2, Arfrp1, Arhgap1, Arhgap12, Arhgap18, Arhgap19, Arhgap20, Arhgap21, Arhgap23, Arhgap25, Arhgap26, Arhgap28, Arhgap31, Arhgap32,
Arhgap35, Arhgap40, Arhgap42, Arhgap8, Arhgdia, Arhgdib, Arhgef1, Arhgef10l, Arhgef19, Arhgef2, Arhgef26, Arhgef4, Arhgef40, Arhgef7, Arid1a, Arid1b, Arid3c, Arid4a, Arih1, Ark2c, Arl14ep, Arl15, Arl2bp, Arl3, Arl4a,
Arl6, Arl6ip6, Arl8a, Armc6, Armc8, Armcx1, Armcx5, Armh3, Arnt2, Arpc5, Arpp19, Arrdc1, Arrdc4, Arsa, Arsb, Arsk, Art3, Art5, Asap2, Asb1, Asb13, Asb18, Asb2, Asb3, Asb7,
Asb8, Ascc2, Ascl1, Ascl4, Asf1b, Asgr1, Ash2l, Asic1, Asic3, Asl, Asns, Asnsd1, Aspg, Asphd1, Asphd2, Aspscr1, Asrgl1, Astn2, Asxl3, Atad1, Atad2, Atad3a, Atf1, Atf2, Atf3,
Atf5, Atf6, Atf6b, Atf7ip, Atg10, Atg101, Atg12, Atg16l2, Atg4b, Atg4c, Atg9a, Atg9b, Atic, Atl1, Atm, Atosa, Atox1, Atp11a, Atp12a, Atp1a1, Atp1b2, Atp1b3, Atp2b1, Atp2b4, Atp2c1,
Atp5f1b, Atp5mc3, Atp5mg, Atp5pf, Atp5po, Atp6v0a1, Atp6v0a4, Atp6v0b, Atp6v0c, Atp6v1b2, Atp6v1c2, Atp6v1d, Atp6v1e1, Atp6v1h, Atp7b, Atpaf1, Atpsckmt, Atraid, Atrx, Atxn1, Atxn10, Atxn2, Atxn2l, Atxn3, Atxn7,
Atxn7l2, AU015836, AU018091, AU040320, Aurka, Auts2, Avp, AW554918, Axin1, AY074887, Azin2, B3galt5, B3gat1, B3gat2, B4galnt2, B4galnt3, B4galnt4, B4galt7, B630019K06Rik, B9d1, Babam2, Bace1, Bad, Bag1, Bag5,
Bag6, Bahcc1, Baiap2, Baiap2l1, Baiap2l2, Baiap3, Bambi, Banf1, Banp, Basp1, Batf2, Baz1a, Baz1b, Baz2a, Bbc3, Bbip1, Bbs10, Bbs2, Bbs5, Bbx, BC034090, BC049762, BC051142, BC106179, Bcan,
Bcap31, Bcar3, Bcas1, Bcas2, Bcas3, Bcat1, Bcat2, Bccip, Bckdha, Bcl11a, Bcl2, Bcl2l1, Bcl2l13, Bcl6, Bcl6b, Bcl9l, Bcs1l, Bdkrb2, Bdnf, Bend3, Bend7, Bglap3, Bhlhb9, Bhlhe40, Bicd1,
Bicd2, Bicdl1, Bid, Bik, Bin1, Birc2, Birc6, Birc7, Bivm, Bloc1s2, Bloc1s5, Bltp1, Bltp3a, Blvra, Blvrb, Bmp6, Bmper, Bmpr1b, Bmpr2, Bnc2, Bnip3, Bop1, Bora, Borcs7, Braf,
Brca1, Brca2, Brd1, Brd10, Brd2, Brd3, Brd7, Brf1, Brinp1, Brinp2, Brix1, Brme1, Brox, Brpf1, Brpf3, Bsg, Bsn, Bspry, Btbd10, Btbd18, Btbd19, Btbd8, Btf3, Btg3, Btnl1,
Bud23, Bud31, Bzw1, C1d, C1qbp, C1qc, C2cd3, C2cd5, C730034F03Rik, Ca10, Ca11, Ca12, Ca2, Ca4, Ca7, Cab39l, Cabp1, Cabp2, Cacfd1, Cacna1a, Cacna1c, Cacna1g, Cacna1s, Cacna2d2, Cacna2d3,
Cacna2d4, Cacnb1, Cacnb2, Cacnb4, Cacng2, Cacng5, Cad, Cadm2, Cadps, Cadps2, Calca, Calcrl, Calhm1, Calhm2, Calhm3, Calm1, Calm2, Calm3, Calr, Caly, Camk1, Camk2b, Camk2n2, Camk4, Camkk2,
Camkmt, Camsap2, Camta1, Cand1, Cap2, Capn2, Capn5, Capns1, Caprin1, Capzb, Card10, Card11, Carinh, Carmil1, Carmil3, Casd1, Caskin2, Casp8ap2, Cast, Castor2, Casz1, Catsper2, Catsperz, Cavin4, Cbfb,
Cbln1, Cbln2, Cbr2, Cbx2, Cbx4, Cbx6, Cbx7, Cby1, Cc2d1a, Ccar2, Ccdc102a, Ccdc116, Ccdc122, Ccdc136, Ccdc137, Ccdc146, Ccdc157, Ccdc162, Ccdc17, Ccdc171, Ccdc18, Ccdc24, Ccdc28b, Ccdc38, Ccdc39,
Ccdc47, Ccdc57, Ccdc59, Ccdc63, Ccdc66, Ccdc69, Ccdc71, Ccdc73, Ccdc85a, Ccdc88a, Ccdc88c, Ccdc90b, Ccdc97, Ccl25, Ccl4, Ccn4, Ccna1, Ccna2, Ccnb2, Ccnc, Ccnd1, Ccnd3, Ccne1, Ccng2, Ccni,
Ccnj, Ccnjl, Ccnk, Ccnl1, Ccno, Ccnt1, Ccnyl1, Cct4, Cct5, Cct6b, Cct8, Ccz1, Cd164, Cd248, Cd24a, Cd276, Cd2ap, Cd2bp2, Cd300ld, Cd300lf, Cd68, Cd72, Cd74, Cd8a, Cdan1,
Cdc123, Cdc16, Cdc20, Cdc25a, Cdc26, Cdc42bpa, Cdc42bpb, Cdc42ep3, Cdc42ep4, Cdc73, Cdca2, Cdca3, Cdca7l, Cdca8, Cdh1, Cdh2, Cdh23, Cdin1, Cdk11b, Cdk12, Cdk14, Cdk4, Cdk5, Cdk5rap1, Cdk5rap2,
Cdk5rap3, Cdk6, Cdk8, Cdk9, Cdkal1, Cdkl1, Cdkl3, Cdkl5, Cdkn2a, Cdkn2d, Cdnf, Cdon, Cdr2, Cdyl, Cebpa, Cebpg, Cebpz, Cebpzos, Cecr2, Cela3b, Celf1, Celf2, Celf3, Celsr2, Cenpk,
Cenpn, Cenps, Cenpu, Cenpv, Cep104, Cep170, Cep19, Cep295, Cep57, Cep57l1, Cep63, Cep70, Cep72, Cep76, Cep85, Cep95, Cep97, Cerkl, Cers2, Cers5, Cers6, Cert1, Ces1d, Ces4a, Cetn1,
Cfap119, Cfap184, Cfap20, Cfap210, Cfap298, Cfap36, Cfap410, Cfap44, Cfap54, Cfap74, Cfap97, Cfb, Cflar, Cggbp1, Cgn, Cgnl1, Cgref1, Cgrrf1, Chaf1b, Champ1, Chchd1, Chchd2l2, Chchd7, Chd1, Chd1l,
Chd2, Chd7, Chd8, Chek1, Chga, Chit1, Chka, Chkb, Chmp2b, Chmp3, Chmp6, Chmp7, Chordc1, Chpf2, Chrm2, Chrna3, Chrna7, Chrne, Chst10, Chst13, Chst15, Chst2, Chst3, Chst8, Chst9,
Chsy1, Chtf18, Chtf8, Chtop, Chuk, Ciao3, Ciapin1, Ciart, Cib1, Cibar1, Cic, Cidea, Cilk1, Cimip2b, Cip2a, Cirsr, Cisd1, Cit, Cited1, Cited2, Cited4, Ciz1, Clasp1, Clcc1, Clcn5,
Clcnka, Cldn12, Cldn18, Cldn23, Clec10a, Clec11a, Clec2e, Clhc1, Clic1, Clint1, Clip2, Clk1, Cln3, Cln5, Cln8, Clpb, Clptm1, Clstn1, Clstn2, Cltc, Clu, Cluh, Clvs2, Cmklr2, Cmtm1,
Cmtm2b, Cmtr1, Cnbd2, Cnih1, Cnih3, Cnnm3, Cnot11, Cnot2, Cnot3, Cnot6l, Cnot7, Cnot8, Cnpy3, Cnst, Cntrl, Coa5, Coa6, Coa7, Coa8, Coasy, Cog2, Cog4, Cog5, Coil, Col16a1,
Col18a1, Col20a1, Col26a1, Col27a1, Col4a1, Col4a2, Col4a5, Col7a1, Col8a1, Col8a2, Col9a3, Colec12, Commd2, Comt, Copg1, Cops2, Cops3, Cops4, Cops5, Cops6, Cops7b, Cops8, Cops9, Coq3, Coq6,
Coq7, Coq8a, Coq9, Corin, Coro1c, Coro6, Cotl1, Cox15, Cox16, Cox18, Cox4i1, Cox5b, Cox5b-ps, Cox7a2, Cox7a2l, Coxfa4, Cpe, Cpeb2, Cpeb3, Cplx1, Cpm, Cpne1, Cpne6, Cpne7, Cpox,
Cpped1, Cps1, Cpsf2, Cpsf3, Cpsf6, Cpxm1, Cpz, Cracd, Cracr2b, Crb2, Crb3, Crbn, Crcp, Creb3, Creb3l3, Crebzf, Creld1, Crem, Crhbp, Crhr1, Crip2, Cript, Crispld2, Crk, Crlf3,
Crls1, Crocc2, Crtam, Crtc1, Cryba2, Cryba4, Crybg3, Crygf, Cryl1, Cryz, Cs, Cse1l, Csf2ra, Csf2rb, Csgalnact1, Csk, Csnk1a1, Csnk1d, Csnk1g2, Csnk2b, Cspp1, Cstb, Cstf1, Ctbp2, Ctbs,
Ctdp1, Ctf1, Ctf2, Ctnna2, Ctnnal1, Ctnnb1, Ctnnbip1, Ctns, Ctsa, Ctsh, Cttn, Cuedc1, Cul1, Cul2, Cul5, Cul9, Cutc, Cux1, Cux2, Cwc22, Cwc25, Cwh43, Cxxc5, Cyb561, Cyb5a,
Cyb5d1, Cyb5d2, Cyb5rl, Cycs, Cyfip1, Cyfip2, Cyp11a1, Cyp11b1, Cyp11b2, Cyp27a1, Cyp2ab1, Cyp2d26, Cyp2d34, Cyp2j11, Cyp2j7, Cyp2j9, Cyp4f16, Cyp51, Cysltr2, Cyth1, Cyth3, Czib, D16Ertd472e, D330020A13Rik, D430041D05Rik,
D5Ertd579e, D8Ertd738e, D930048N14Rik, Daam1, Dab1, Dab2ip, Dag1, Dagla, Dap3, Dapl1, Dazap1, Dbnl, Dbr1, Dbt, Dcaf1, Dcaf10, Dcaf13, Dcaf6, Dcakd, Dcbld1, Dcdc2a, Dclk1, Dclk2, Dclre1a, Dclre1b,
Dcp1a, Dcp1b, Dcph1, Dctd, Dctn5, Dctn6, Dcun1d1, Dcun1d3, Dcun1d4, Ddhd1, Ddhd2, Ddias, Ddit4, Ddr1, Ddx11, Ddx17, Ddx18, Ddx21, Ddx27, Ddx31, Ddx39b, Ddx3x, Ddx43, Ddx46, Ddx50,
Ddx54, Ddx56, Ddx6, Ddx60, Decr1, Dedd, Def8, Defb22, Defb28, Defb40, Defb42, Defb46, Degs1, Dele1, Dennd1b, Dennd2a, Dennd2b, Dennd3, Dennd5a, Dennd5b, Depdc1b, Derl1, Derl2, Derpc, Desi1,
Dffb, Dgat1, Dgcr6, Dgkg, Dgkz, Dhcr7, Dhdds, Dhps, Dhrs1, Dhrs4, Dhx15, Dhx16, Dhx30, Dhx32, Dhx37, Dhx40, Diaph3, Dido1, Dipk1a, Dipk2a, Dis3l, Dixdc1, Dlat, Dlec1, Dlg4,
Dlg5, Dlgap1, Dlgap2, Dlgap4, Dlk1, Dll1, Dlst, Dlx1, Dlx2, Dmac2l, Dmap1, Dmpk, Dmrt1, Dmrtb1, Dmwd, Dmxl2, Dna2, Dnaaf10, Dnaaf19, Dnaaf6, Dnah17, Dnah2, Dnah6, Dnai1, Dnaja1,
Dnaja4, Dnajb4, Dnajb6, Dnajc1, Dnajc10, Dnajc13, Dnajc19, Dnajc21, Dnajc28, Dnajc30, Dnajc5, Dnajc5g, Dnajc7, Dnajc8, Dnm1, Dnm2, Dnmt3a, Dock10, Dock11, Dock7, Dohh, Dok7, Dolk, Dop1b, Dot1l,
Dpcd, Dpf1, Dph3, Dph6, Dph7, Dpm1, Dpp4, Dpy19l4, Dpy30, Dpysl3, Dram1, Drap1, Draxin, Drc1, Drc4, Drc8, Drd1, Drg2, Drosha, Dscc1, Dsel, Dstn, Dtd2, Dtwd2, Dtx1,
Dus2, Dus4l, Dusp1, Dusp10, Dusp11, Dusp12, Dusp14, Dusp22, Dusp26, Dusp7, Dut, Dux, Duxf3, Duxf4, Dvl3, Dync1i2, Dync1li2, Dync2h1, Dynll1, Dynlt2b, Dyrk2, Dysf, Dzank1, Dzip1l, Eaf2,
Eapp, Ear6, Ears2, Ebag9, Ebf4, Ecd, Ece1, Ece2, Ecel1, Ech1, Echdc2, Ecrg4, Edem1, Edf1, Edil3, Ednrb, Edrf1, Eea1, Eed, Eef1a1, Eef1akmt2, Eef1akmt4, Eef1b2, Eef1d, Eef1e1,
Eef2k, Eef2kmt, Efcab14, Efcab3, Efcab5, Efcab6, Efcab7, Efcab8, Efcc1, Efemp2, Efhd1, Efna5, Efr3a, Eftud2, Egfem1, Egfr, Egln1, Egr1, Egr2, Ehbp1, Ehd4, Ehf, Ehmt1, Ehmt2, Ei24,
Eid2, Eif1, Eif1ad, Eif2ak4, Eif2b1, Eif2b3, Eif2b4, Eif2s3x, Eif3d, Eif3f, Eif3m, Eif4a1, Eif4a2, Eif4e, Eif4e3, Eif4g2, Eif4h, Eif5, Eif5b, Eif6, Elac1, Elapor1, Elavl1, Elavl2, Elf3,
Elf4, Elf5, Elfn2, Elk4, Ell3, Elmo2, Elmo3, Elmod2, Eln, Elovl6, Elp1, Elp2, Elp6, Emc1, Emc10, Emc6, Emc8, Emd, Eme2, Emilin1, Eml2, Enah, Endog, Endov, Enkur,
Eno2, Eno4, Enoph1, Enpp1, Enpp2, Entpd1, Entpd8, Entrep1, Entrep2, Eogt, Ep300, Ep400, Epb41l2, Epb41l3, Epb41l4a, Epc1, Epc2, Epha10, Epha7, Ephb6, Ephx4, Epm2a, Epn2, Epo, Eprs1,
Eps15, Eps8, Erap1, Erbb3, Erbin, Erc1, Ercc1, Ercc2, Ercc4, Ercc5, Ercc6, Ercc6l2, Ergic1, Eri2, Eri3, Erich1, Erich2, Erlec1, Erlin1, Erlin2, Ermp1, Erp29, Esco1, Esf1, Espn,
Esrp1, Esrrb, Esrrg, Esyt1, Esyt3, Etfa, Etfb, Etfbkmt, Etfdh, Etnk2, Etnppl, Ets1, Ets2, Etv3, Etv6, Eva1a, Eva1c, Evc, Evi5l, Exoc2, Exoc3, Exoc5, Exoc6b, Exoc7, Exosc2,
Exosc3, Exosc4, Exosc5, Exosc8, Extl1, Extl2, Eya1, Eya2, Ezh1, F10, F11r, F2, Fa2h, Faah, Fads2, Fah, Fam110b, Fam114a2, Fam120a, Fam133b, Fam135b, Fam13c, Fam149b, Fam161a, Fam161b,
Fam162a, Fam163a, Fam174a, Fam184a, Fam187b, Fam193a, Fam216a, Fam217b, Fam220a, Fam222a, Fam222b, Fam227a, Fam227b, Fam228b, Fam234a, Fam234b, Fam241b, Fam43a, Fam53a, Fam53b, Fam53c, Fam76b, Fam78a, Fam91a1, Fam98b,
Fam98c, Fancc, Fars2, Farsa, Farsb, Fastkd1, Fastkd5, Fat1, Fat4, Fbf1, Fbh1, Fbln1, Fbn1, Fbn2, Fbrsl1, Fbxl13, Fbxl16, Fbxl17, Fbxl20, Fbxl21, Fbxl3, Fbxl5, Fbxl7, Fbxo17, Fbxo21,
Fbxo22, Fbxo31, Fbxo33, Fbxo36, Fbxo9, Fbxw10, Fbxw11, Fbxw17, Fbxw4, Fbxw8, Fbxw9, Fcf1, Fcgbpl1, Fcgr1, Fcgrt, Fcho1, Fchsd2, Fcmr, Fcor, Fdft1, Fdxr, Fem1a, Fen1, Fermt2, Ferry3,
Fes, Fezf2, Fgd2, Fgd4, Fgf14, Fgf15, Fgf18, Fgf2, Fgf20, Fgf5, Fgf9, Fgfr1, Fgfr2, Fgfr3, Fgfrl1, Fggy, Fhdc1, Fhip1b, Fign, Fignl1, Filip1l, Fip1l1, Fis1, Fkbp10, Fkbp15,
Fkbp1a, Fkbp3, Fkbp6, Fkbpl, Fktn, Flcn, Flot1, Flt1, Flt3, Flt4, Flywch1, Flywch2, Fmc1, Fmn1, Fmnl1, Fnbp1, Fndc3b, Fndc4, Fndc7, Fntb, Foxj3, Foxk2, Foxl2, Foxn3, Foxp2,
Foxp4, Foxred2, Foxs1, Fra10ac1, Frat1, Frem2, Frg2f1, Frmd4a, Frmd4b, Frmd5, Frmd6, Frmpd1, Fry, Fryl, Fscn1, Fstl1, Fstl4, Ftl1, Fto, Fubp1, Fundc1, Furin, Fus, Fut10, Fut7,
Fut8, Fut9, Fyb1, Fzd10, Fzd3, Fzd7, G0s2, G2e3, G3bp2, G6pdx, Gabarap, Gabarapl2, Gabbr1, Gabpb1, Gabpb2, Gabra4, Gabrb1, Gabrg1, Gadd45a, Gak, Gal, Gal3st4, Galk2, Galm, Galnt1,
Galnt10, Galnt16, Galnt17, Galnt2, Galnt3, Galnt4, Galnt6, Galr2, Ganc, Gapdh, Gar1, Garin1a, Garnl3, Gars1, Gart, Gas2, Gas2l1, Gata4, Gatad2a, Gatad2b, Gatc, Gba1, Gbe1, Gbp4, Gcc2,
Gcfc2, Gchfr, Gcsh, Gdap2, Gde1, Gdi1, Gdpd5, Gdpgp1, Gemin8, Get4, Gfm2, Gfpt1, Gfra1, Gga3, Ggact, Ggct, Ggnbp2, Ggt5, Ghitm, Ghr, Ghrh, Gigyf1, Gin1, Ginm1, Gins1,
Gins3, Gipc1, Gipc2, Git1, Git2, Gkn1, Glb1l, Glcci1, Glce, Gldn, Glg1, Glis2, Glis3, Glo1, Gls, Gls2, Glt8d2, Glul, Glyr1, Gm10190, Gm10300, Gm10308, Gm10447, Gm10644, Gm10645,
Gm10715, Gm10717, Gm10718, Gm10719, Gm10720, Gm10722, Gm10735, Gm10775, Gm10941, Gm11037, Gm11168, Gm12888, Gm14401, Gm1587, Gm17604, Gm17617, Gm19345, Gm1968, Gm20422, Gm20441, Gm20449, Gm20479, Gm20661, Gm20695, Gm20696,
Gm21738, Gm21992, Gm26566, Gm266, Gm26938, Gm27029, Gm28038, Gm28043, Gm28051, Gm28308, Gm28372, Gm28557, Gm29394, Gm29427, Gm2a, Gm3646, Gm37388, Gm42420, Gm42688, Gm42791, Gm42878, Gm42957, Gm43517, Gm43552, Gm43720,
Gm4894, Gm5113, Gm5447, Gm6034, Gm6658, Gm7008, Gm826, Gm9821, Gm9881, Gm9903, Gm9945, Gm9949, Gmcl1, Gmfg, Gmnn, Gmpr2, Gna11, Gna15, Gnal, Gnao1, Gnat1, Gnat2, Gnb1, Gnb1l, Gnb2,
Gnb3, Gne, Gng12, Gng14, Gng7, Gng8, Gngt2, Gnl1, Gnl2, Gnpda1, Gnpda2, Gnpnat1, Gnptg, Golga2, Golga3, Golga7, Golt1b, Gon7, Gorab, Gosr1, Got1, Gpa33, Gpalpp1, Gpank1, Gpatch3,
Gpatch4, Gpbp1, Gpbp1l1, Gpc2, Gpc6, Gpd2, Gpn3, Gpr101, Gpr107, Gpr108, Gpr137, Gpr139, Gpr158, Gpr25, Gpr37, Gpr63, Gpr75, Gpr83, Gpr85, Gpr88, Gprasp1, Gprc5c, Gpsm1, Gpsm2, Gpx4,
Gramd1a, Gramd2a, Grb7, Grcc10, Grep1, Gria2, Grid1, Grid2ip, Grik3, Grin1, Grin2a, Grin2b, Grin3b, Grina, Grk2, Grk4, Grk5, Grm8, Grpel2, Grsf1, Gsap, Gsk3b, Gskip, Gspt1, Gss,
Gstm5, Gsto1, Gsto2, Gstp1, Gstt3, Gstz1, Gtf2f2, Gtf2h1, Gtf2h3, Gtf2h5, Gtf2i, Gtf2ird2, Gtf3c3, Gtf3c4, Gtf3c5, Gtpbp10, Gtpbp4, Gucd1, Gucy1a1, Gusb, Gxylt2, Gykl1, H2-D1, H2-DMa, H2-K1,
H2-Q10, H2-T22, H2ac11, H2ac13, H2ac15, H2ac18, H2ac20, H2ac22, H2ac23, H2ac25, H2ac4, H2ac6, H2ac7, H2ac8, H2bc14, H2bc18, H2bc21, H2bc22, H2bc3, H2bc4, H2bc7, H2bc9, H3-3a, H3c1, H3c2,
H4c1, H6pd, Hace1, Hacl1, Hagh, Haspin, Haus2, Haus5, Hax1, Hbp1, Hccs, Hcfc2, Hcn3, Hcrtr2, Hcst, Hdac5, Hdgf, Hdhd2, Hdlbp, Heatr1, Heatr3, Heatr6, Hebp2, Hectd1, Hectd2,
Hectd3, Hectd4, Hecw2, Heg1, Hells, Helq, Helz, Helz2, Hemk1, Hemk2, Hepacam2, Herpud2, Hes3, Hes6, Hexim1, Hexim2, Hfe, Hgd, Hgs, Hhat, Hhex, Hid1, Higd1c, Hikeshi, Hinfp,
Hip1, Hipk3, Hipk4, Hirip3, Hist1h2ap, Hivep1, Hivep3, Hjurp, Hk2, Hlf, Hltf, Hmg20a, Hmga2, Hmgb1, Hmgb2, Hmgcr, Hmgn3, Hmgxb4, Hmox2, Hmx2, Hmx3, Hnf1a, Hnf4a, Hnrnpa2b1, Hnrnpdl,
Hnrnpf, Hnrnph3, Hnrnpk, Hnrnpl, Hnrnpu, Hnrnpul2, Homer1, Hoxa10, Hoxa3, Hoxa9, Hoxb4, Hoxb6, Hoxc9, Hoxd12, Hoxd9, Hpca, Hpgd, Hpn, Hps1, Hps4, Hps5, Hras, Hrh1, Hrh3, Hrk,
Hs2st1, Hs3st3a1, Hs6st3, Hsd17b12, Hsd17b14, Hsd17b4, Hsd17b8, Hsf1, Hsp90aa1, Hsp90ab1, Hspa14, Hspa1b, Hspa4l, Hspa5, Hspa8, Hspa9, Hspb3, Hspb6, Hspd1, Hspe1, Hsph1, Htr1d, Htr3b, Htra1, Htra2,
Hus1, Hvcn1, Hyal1, Hyal2, Hyal3, Hycc1, Hycc2, Hyou1, Iars1, Ibtk, Ica1, Icam5, Icmt, Id1, Id4, Ido1, Idua, Ier2, Ier3ip1, Ier5, Iffo1, Ifi30, Ifi44, Ifitm10, Ifitm7,
Ifnar2, Ifngr1, Ifrd1, Ift172, Ift22, Ift38, Ift46, Ift52, Ift56, Ift57, Ift70b, Ift74, Ift81, Ift88, Iftap, Igf2bp2, Igf2bp3, Igfals, Igfbp4, Igfbp7, Ighg2c, Ighmbp2, Igkc, Igsf11, Igsf21,
Ikbkb, Ikbkg, Ikzf4, Ikzf5, Il12a, Il27ra, Il3ra, Il4i1, Il6ra, Il7, Ilf3, Ilk, Ilkap, Immt, Imp4, Impdh1, Inava, Inca1, Ing2, Inhca, Inip, Inka2, Ino80b, Inpp1, Inpp4a,
Inpp4b, Inpp5b, Inpp5f, Insig2, Insm2, Insr, Insyn2a, Ints10, Ints12, Ints13, Ints2, Ints4, Invs, Ip6k1, Ip6k2, Ipo13, Ipo4, Ipo7, Iqcb1, Iqce, Iqcf1, Iqck, Iqsec1, Irag1, Irak2,
Irak3, Irak4, Irf2, Irf2bp2, Irf6, Irx2, Irx6, Iscu, Ism1, Ist1, Isy1, Itch, Itga2, Itga3, Itga4, Itga8, Itgam, Itgax, Itgb1bp1, Itgb2l, Itgb3bp, Itgb4, Itgb5, Itgbl1, Itih2,
Itpa, Itpr2, Itprip, Itsn1, Iws1, Izumo1, Jade1, Jak1, Jak2, Jakmip1, Jakmip2, Jakmip3, Jam2, Jazf1, Jdp2, Jkamp, Jmjd1c, Jmjd6, Jmjd7, Jmjd8, Jpt1, Jrk, Kalrn, Kansl1, Kansl3,
Kars1, Kash5, Kat14, Kat5, Kat6a, Kat6b, Katnal1, Katnal2, Katnbl1, Kbtbd12, Kbtbd4, Kbtbd6, Kbtbd7, Kbtbd8, Kcna6, Kcnab2, Kcnb1, Kcnb2, Kcnc4, Kcne2, Kcng3, Kcnh1, Kcnh4, Kcnh7, Kcnip3,
Kcnj10, Kcnj12, Kcnj13, Kcnj4, Kcnk10, Kcnk15, Kcnk18, Kcnk9, Kcnma1, Kcnn2, Kcnq1, Kcns3, Kcnt1, Kcp, Kctd1, Kctd12, Kctd13, Kctd15, Kctd6, Kctd7, Kctd9, Kdg4, Kdm2b, Kdm3a, Kdm4b,
Kdm4c, Kdm5a, Kdm5b, Kdsr, Keap1, Khdrbs2, Kiaa0100, Kif13a, Kif14, Kif15, Kif16b, Kif17, Kif18a, Kif19a, Kif1a, Kif1b, Kif20b, Kif22, Kif24, Kif26b, Kif2a, Kif2c, Kif5b, Kif5c, Kifbp,
Kifc3, Kirrel2, Kirrel3, Kit, Kitl, Klc2, Klf10, Klf17, Klf2, Klf4, Klhdc2, Klhdc4, Klhdc8b, Klhl22, Klhl28, Klhl32, Klhl9, Kmt2d, Kmt2e, Kmt5b, Kmt5c, Knop1, Kntc1, Kpna1, Kpna3,
Kpna6, Kpnb1, Krit1, Krr1, Krt1, Krt16, Krt19, Krt87, Krtap10-21, Krtap11-1, Krtap12-20, Krtap2-20, Kyat1, L1cam, L2hgdh, L3hypdh, L3mbtl3, Lacc1, Lactb, Lactb2, Lama3, Lama5, Lamb1, Lamb3, Lamc1,
Lamtor1, Lancl1, Lancl2, Lancl3, Lap3, Large1, Larp1b, Lars1, Lasp1, Lat, Lbhd1, Lca5, Lcat, Lclat1, Lcmt2, Lcn4, Ldah, Ldhd, Lef1, Lep, Lepr, Lfng, Lgals3bp, Lgals4, Lgals8,
Lgals9, Lgr4, Lgr6, Lhcgr, Lhfpl2, Lhfpl6, Lhx2, Lhx9, Lias, Lima1, Limch1, Limd2, Limk1, Limk2, Lin28a, Lin7b, Lin9, Lingo1, Lins1, Lipe, Liph, Litaf, Lkaaear1, Llgl2, Llph,
Lman1, Lman2, Lmbrd1, Lmna, Lmnb1, Lmnb2, Lmo1, Lmo2, Lnpep, Lnpk, Lnx2, Lonrf1, Lonrf2, Loxl1, Lpar1, Lpcat4, Lpin1, Lpin2, Lpl, Lratd1, Lrba, Lrch1, Lrch4, Lrif1, Lrig1,
Lrig2, Lrp1, Lrp11, Lrp2bp, Lrp8, Lrpprc, Lrr1, Lrrc1, Lrrc14, Lrrc20, Lrrc24, Lrrc27, Lrrc37a, Lrrc4, Lrrc41, Lrrc47, Lrrc49, Lrrc4c, Lrrc56, Lrrc57, Lrrc58, Lrrc59, Lrrc66, Lrrc8a, Lrrc8d,
Lrrc9, Lrrd1, Lrrfip1, Lrrfip2, Lrriq1, Lrrk2, Lrrn4, Lrrtm1, Lsamp, Lta4h, Ltb, Ltbp1, Ltbr, Luc7l, Luc7l2, Luc7l3, Lurap1, Luzp2, Ly6g6d, Ly6h, Lypd5, Lyrm1, Lyrm4, Lyrm9, Lysmd3,
Lzic, Lztfl1, Lztr1, Macir, Maco1, Macroh2a1, Mad1l1, Mad2l1, Maea, Maf, Maf1, Magel2, Magi1, Magi3, Maip1, Mall, Mamdc4, Maml1, Mamstr, Man1a2, Man1c1, Man2c1, Maneal, Manf, Mansc1,
Maoa, Map10, Map2, Map2k1, Map2k2, Map2k3, Map2k5, Map2k7, Map3k1, Map3k10, Map3k2, Map3k4, Map3k5, Map3k7, Map4, Map4k2, Map4k4, Map4k5, Map6d1, Map7d1, Mapda, Mapk7, Mapk8ip2, Mapk8ip3, Mapkapk3,
Mapkapk5, Mapkbp1, Mapre2, Mapre3, Mapt, Marchf3, Marchf4, Marchf5, Marchf9, Mast1, Mast2, Mast3, Mast4, Mat2b, Matk, Mau2, Mbd5, Mblac1, Mbnl1, Mbnl2, Mboat2, Mboat7, Mbtd1, Mcee, Mcf2l,
Mcm3, Mcm4, Mcm6, Mcm7, Mcoln1, Mcph1, Mctp2, Mcub, Mdc1, Mdfi, Mdfic, Mdga1, Mdga2, Mdh2, Mdm4, Mdp1, Mecom, Med12, Med12l, Med13, Med13l, Med15, Med17, Med18, Med21,
Med22, Med25, Med27, Med28, Med29, Med4, Med7, Mef2a, Mef2b, Megf6, Mei1, Meiosin, Meltf, Mepce, Mesp2, Metrnl, Mettl15, Mettl18, Mettl21a, Mettl23, Mettl25, Mettl28, Mettl4, Mettl8, Mex3b,
Mex3d, Mfap1a, Mfap1b, Mfap3l, Mfn2, Mfsd11, Mfsd2a, Mfsd6, Mgat1, Mgat2, Mgat4a, Mgp, Mia2, Mia3, Mib2, Mical1, Micos10, Micu1, Micu2, Mid1, Mid1ip1, Mid2, Midn, Mien1, Mier2,
Miga1, Miga2, Milr1, Minar1, Mindy1, Mindy3, Mipep, Mis12, Mis18bp1, Misp3, Mitd1, Mix23, Mkln1, Mkrn1, Mkrn3, Mks1, Mkx, Mlh1, Mllt11, Mmaa, Mmadhc, Mme, Mmp11, Mmp16, Mmp25,
Mmp9, Mms19, Mms22l, Mn1, Mnt, Mob1a, Mob3c, Mocs2, Mocs3, Mogat1, Mogs, Mon1a, Morc2a, Morn3, Morn4, Mospd3, Mov10, Mpc1, Mpc2, Mphosph10, Mphosph6, Mphosph8, Mplkip, Mpp1, Mpp2

Transcription factor: Znf24 (zinc finger protein 24)
